Organism: Drosophila melanogaster
Source: Gene Ontology annotations
Aspect: biological process
Further genes annotated only to more specific terms: 706
Evidence codes: IBA biological aspect of ancestor; IEA electronic annotation; IMP mutant phenotype

Genes annotated directly (5):
- Asx (Additional sex combs): involved in, IBA
- hth (homothorax): involved in, IBA; IEA
- exd (extradenticle): involved in, IBA; IEA
- grn (grain): involved in, IMP PMID:11044401
- bin (biniou): involved in, IBA

Genes annotated directly: involved in, IEA (36):
Cubn2, shg, ex, so, trc, achi, hop, vis, LanB1, Pak, Lam, LamC, ara, dsh, Fak, uif, Ptpmeg, CG42788, CG11617, Cdep, dnr1, Bili, Myo81F, rhea, wts,
yrt, sens-2, sens, CG34347, ovo, Myo10A, eys, Frmd5, cora, Pez, CG43867

GO term: animal organ morphogenesis
Morphogenesis of an animal organ. An organ is defined as a tissue or set of tissues that work together to perform a specific function or functions. Morphogenesis is the process in which anatomical structures are generated and organized. Organs are commonly observed as visibly distinct structures, but may also exist as loosely associated clusters of cells that work together to perform a specific function or functions.
Identifier: GO:0009887
Parent terms: is a anatomical structure morphogenesis; part of animal organ development
Child terms with annotated genes: heart morphogenesis (33); imaginal disc morphogenesis (415); chaeta morphogenesis (45); gland morphogenesis (71); genitalia morphogenesis (21); spermathecum morphogenesis (4); gonad morphogenesis (7); embryonic organ morphogenesis (9); muscle organ morphogenesis (7); animal organ formation (41); proboscis morphogenesis (1); brain morphogenesis (7); trachea morphogenesis (11); sensory organ morphogenesis (301)
